positive regulation of transport
Macaca mulatta, Gene Ontology annotations

Any process that activates or increases the frequency, rate or extent of the directed movement of substances (such as macromolecules, small molecules, ions) into, out of or within a cell, or between cells, by means of some agent such as a transporter or pore.

Identifier: GO:0051050
Synonyms: up regulation of transport; up-regulation of transport; upregulation of transport
Parent terms: is a positive regulation of biological process; is a regulation of transport
Regulates: positively regulates transport
Child terms with annotated genes: positive regulation of vesicle fusion (20); positive regulation of nucleobase-containing compound transport (3); positive regulation of lipid transport (52); positive regulation of intracellular transport (87); positive regulation of organic acid transport (11); positive regulation of transmembrane transport (89); positive regulation of monoatomic ion transport (80); positive regulation of endocytosis (111); positive regulation of secretion (162); positive regulation of protein transport (145); positive regulation of neurotransmitter transport (10); positive regulation of amine transport (4); positive regulation of transport across blood-brain barrier (1); positive regulation of mitochondrial outer membrane permeabilization involved in apoptotic signaling pathway (5); positive regulation of synaptic vesicle transport (1); positive regulation of synaptic vesicle recycling (2); positive regulation of intralumenal vesicle formation (2); positive regulation of synaptic vesicle clustering (3); positive regulation of renal water transport (1)
Aspect: biological process
Further genes annotated only to more specific terms: 498
Evidence codes: IEA electronic annotation

Genes annotated directly: involved in, IEA (10):
- CACNA1D (calcium voltage-gated channel subunit alpha1 D)
- LRP1 (LDL receptor related protein 1)
- HIP1 (huntingtin interacting protein 1)
- KCNN4 (potassium calcium-activated channel subfamily N member 4)
- SYT7 (synaptotagmin 7)
- APPL1 (adaptor protein, phosphotyrosine interacting with PH domain and leucine zipper 1)
- IRS2 (insulin receptor substrate 2)
- RUFY4 (RUN and FYVE domain containing 4)
- HIP1R (huntingtin interacting protein 1 related)
- GPER1 (G protein-coupled estrogen receptor 1)
